Phenotype: chemical compound accumulation: increased (geraniol)
Species: Saccharomyces cerevisiae S288C
Database: Saccharomyces Genome Database phenotype annotations
Parent terms: is a chemical compound accumulation: increased

Genes whose perturbation gives this phenotype (4):
- ADH1 (alcohol dehydrogenase ADH1): null, classical genetics PMID:33713103
- ADH3 (alcohol dehydrogenase ADH3): null, classical genetics PMID:33713103
- ADH4 (alcohol dehydrogenase ADH4): null, classical genetics PMID:33713103
- SFA1 (bifunctional alcohol dehydrogenase/S-(hydroxymethyl)glutathione dehydrogenase): null, classical genetics PMID:33713103
